Organism: Homo sapiens
Source: Alliance of Genome Resources disease annotations
Evidence codes: IAGP association of genotype and phenotype

Associated genes (1):
- MAP3K1 (mitogen-activated protein kinase kinase kinase 1): implicated, IAGP

Disease: 46,XY sex reversal 6
A 46 XY sex reversal characterized by an XY karyotype, phenotypically female genitalia and failure to develop secondary sexual characteristics at puberty including menstruation that has material basis in heterozygous mutation in the MAP3K1 gene on chromosome 5q11.2.
Identifier: DOID:0111769
Synonyms: 46,XY GONADAL DYSGENESIS, PARTIAL OR COMPLETE, MAP3K1-RELATED; 46,XY sex reversal, type 6; MAP3K1-related 46,XY sex reversal, partial or complete; SRXY6
Parent terms: is a autosomal dominant disease; is a 46,XY complete gonadal dysgenesis
